Organism: Danio rerio
Source: FishEnrichr library GO Biological Process GeneRIF Predicted zscore
Set type: genes predicted for the term from their co-expression with genes already linked to it

Genes (80):
- krt8 (keratin 8)
- slc25a25a (solute carrier family 25 member 25a)
- septin9a (septin 9a)
- sulf1 (sulfatase 1)
- kdm6ba (lysine demethylase 6Ba)
- gpc4 (glypican 4)
- cav1 (caveolin 1)
- eng (endoglin)
- ltbp3 (latent transforming growth factor beta binding protein 3)
- chd8 (chromodomain helicase DNA binding protein 8)
- dusp6 (dual specificity phosphatase 6)
- flt4 (fms related receptor tyrosine kinase 4)
- socs3a (suppressor of cytokine signaling 3a)
- fermt2 (FERM domain containing kindlin 2)
- cdh5 (cadherin 5)
- rhoua (ras homolog family member Ua)
- wls (Wnt ligand secretion mediator)
- fgfr1a (fibroblast growth factor receptor 1a)
- hey2 (hes related family bHLH transcription factor with YRPW motif 2)
- tie1 (tyrosine kinase with immunoglobulin-like and EGF-like domains 1)
- ednraa (endothelin receptor type Aa)
- ackr3b (atypical chemokine receptor 3b)
- srgap2 (SLIT-ROBO Rho GTPase activating protein 2)
- yap1 (Yes1 associated transcriptional regulator)
- trpv4 (transient receptor potential cation channel, subfamily V, member 4)
- prdm5 (PR domain containing 5)
- msna (moesin a)
- hspg2 (heparan sulfate proteoglycan 2)
- flna (filamin A, alpha (actin binding protein 280))
- pdgfrb (platelet-derived growth factor receptor, beta polypeptide)
- ccdc80 (coiled-coil domain containing 80)
- itga5 (integrin subunit alpha 5)
- myo18ab (myosin XVIIIA b)
- prpf8 (pre-mRNA processing factor 8)
- adgra2 (adhesion G protein-coupled receptor A2)
- rbpja (recombination signal binding protein for immunoglobulin kappa J region a)
- kdr (kinase insert domain receptor (a type III receptor tyrosine kinase))
- pard6gb (par-6 family cell polarity regulator gamma b)
- klf6a (KLF transcription factor 6a)
- pmelb (premelanosome protein b)
- lamb1a (laminin subunit beta 1a)
- akt2 (AKT serine/threonine kinase 2)
- amotl2a (angiomotin like 2a)
- cdh1 (cadherin 1, type 1, E-cadherin (epithelial))
- crip2 (cysteine rich protein 2)
- kdrl (kinase insert domain receptor like)
- cemip2 (cell migration inducing hyaluronidase 2)
- ahctf1 (AT-hook containing transcription factor 1)
- il6st (interleukin 6 cytokine family signal transduce)
- notch1b (notch receptor 1b)
- flt1 (fms related receptor tyrosine kinase 1)
- hes1 (hes family bHLH transcription factor 1)
- egfl7 (EGF like domain multiple 7)
- kif11 (kinesin family member 11)
- ehd1b (EH domain containing 1b)
- spry4 (sprouty homolog 4 (Drosophila))
- anln (anillin, actin binding protein)
- rock2a (rho-associated, coiled-coil containing protein kinase 2a)
- inppl1a (inositol polyphosphate phosphatase like 1a)
- mmp2 (matrix metallopeptidase 2)
- vclb (vinculin b)
- gas6 (growth arrest specific 6)
- ppfia1 (PTPRF interacting protein alpha 1)
- ctnna1 (catenin alpha 1)
- myo1cb (myosin Ic, paralog b)
- plxnb2a.1 (plexin b2a, tandem duplicate 1)
- top2a (DNA topoisomerase II alpha)
- kank3 (KN motif and ankyrin repeat domains 3)
- ephb4b (eph receptor B4b)
- ajuba (ajuba LIM protein)
- tgfb3 (transforming growth factor, beta 3)
- frem1b (Fras1 related extracellular matrix 1b)
- epas1b (endothelial PAS domain protein 1b)
- creb3l2 (cAMP responsive element binding protein 3 like 2)
- aqp8a.1 (aquaporin 8a, tandem duplicate 1)
- myh9a (myosin, heavy chain 9a, non-muscle)
- bmp10 (bone morphogenetic protein 10)
- sox18 (SRY-box transcription factor 18)
- micall2a (mical-like 2a)
- igf2b (insulin like growth factor 2b)

Gene set: endocardium formation (GO:0060214)
